PAFAH2 (Homo sapiens): relations recorded in MSigDB transcription factor motif sets

PAFAH2 has its expression controlled by CEBPB; ETV4; GABPA; GABPB2; HNF4A; NF1; SMAD1.